# Short 3rd toe

Organism: Homo sapiens
Source: Human Phenotype Ontology gene annotations

Underdevelopment (hypoplasia) of the third toe.

Genes with this phenotype in their diseases (3):
- COX4I1 (cytochrome c oxidase subunit 4I1): mitochondrial complex IV deficiency, nuclear type 16 (OMIM:619060, 1/2)
- SVBP (small vasohibin binding protein): neurodevelopmental disorder with ataxia, hypotonia, and microcephaly (OMIM:618569, 1/8)
- WASF1 (WASP family member 1): neurodevelopmental disorder with absent language and variable seizures (OMIM:618707, 2/5)

Identifier: HP:0005643
Synonyms: Brachydactyly of third toes; Short third toe
Parent terms: is a Short toe
